Organism: Rattus norvegicus
Source: Alliance of Genome Resources disease annotations
Evidence codes: IEA electronic annotation

Associated genes (1):
- Setbp1 (SET binding protein 1): implicated via orthology, IEA based on SETBP1 (Hsa)

Disease: Schinzel-Giedion syndrome
An ectodermal dysplasia characterized by distinctive facial features, hydronephrosis, severe developmental delay, typical skeletal malformations, genital and cardiac anomalies, and increased tumor prevalence that has material basis in heterozygous mutation in the SETBP1 gene on chromosome 18q12.3.
Identifier: DOID:0070509
Synonyms: Schinzel-Giedion midface-retraction syndrome; SGS
Parent terms: is a autosomal dominant disease; is a intellectual disability; is a ectodermal dysplasia; is a Malformed Nails; is a Congenital Hand Deformities; is a Craniofacial Abnormalities
